MGI Mammalian Phenotype Level 4 2024
Organism: Mus musculus
Source: Enrichr
Each entry lists genes associated with a phenotype.

Gal, Ngfr, Ntrk2, Bdnf, Ntf3, Ntf5, Zfp106 (Small L4 Dorsal Root Ganglion MP:0001021)
Foxc2, Foxc1, Col11a1, Flvcr1, Egfr, Pitx2, Bmp7 (Small Meckel's Cartilage MP:0030026)
Npc2, Atg101, Mcrip1, Gyg1, Ccn2, Hsd11b1 (Small Alveolar Lamellar Bodies MP:0010889)
Crb2, Prkci, Htt, Axin1, Tsix, Tln1, Ptk2 (Small Amniotic Cavity MP:0012104)
Aktip, Lrp6, Ror2, Rpl38, Pax1, Fgfr3, Nkx3-2, Phex (Small Caudal Vertebrae MP:0004652)
Ifitm5, Tbx15, Cacna1s, Fig4, Phex, Runx2 (Small Clavicle MP:0004338)
Ntrk2, Gabrb3, Ntrk3, Ntf3, Lhfpl5, Slitrk6, Igf1, Pou4f3 (Small Cochlear Ganglion MP:0003986)
Rela, C8ORF44-SGK3, Asl, Ift27, Igf1r, Raf1 (Small Hair Follicles MP:0000380)
Il7, Mmd, Rab13, Rorc, Nfkb1, Rag2 (Small Inguinal Lymph Nodes MP:0009624)
Nog, Katnb1, Fbxl19, Pitx1, Sfn, TP63 (Small Limb Buds MP:0004575)
Grem2, Lmna, Gja1, Irx1, Lrp6, Gata3 (Small Lower Incisors MP:0030080)
Fgf18, Vangl2, Celsr1, Cited2, Ptk7, Tcf21, Grhl2 (Small Lung Lobe MP:0010976)
Pthlh, Nfib, Kcnj13, Bmper, Trip11, Zswim8, Ccn2, Gli2 (Small Lung Saccule MP:0010827)
Kiss1, Mab21l1, Nhlh2, Gnrhr, Kiss1r, Lepr, Ptch1 (Small Male Preputial Gland MP:0002716)
Ednra, Tgfb2, Cacna1s, Prkra, Rspo2, Gli2 (Small Mandibular Condyloid Process MP:0030258)
Gja1, Dlx5, Npr2, Rogdi, Tmem107, Msx1, Gusb, Hcfc1 (Small Nasal Bone MP:0004470)
Prrx1, Fgf10, Osbpl2, Six1, Chrd, Fgfr2 (Small Otic Capsule MP:0006288)
Dab2, Taf13, Ppp1r8, Fgfr1, Tln1, Rangap1 (Small Proamniotic Cavity MP:0011208)
Cbx7, Scd1, Hr, Far2, Pex3, Plin2, Cst6, Tm9sf4 (Small Sebaceous Gland MP:0012725)
Aspm, Kcng4, Prm2, Ccdc28a, AU040320, Hipk4, Pfn4 (Small Sperm Head MP:0009235)
Mthfd1, Lrp6, Axin1, Ror2, Tmed2, TP63 (Small Tail Bud MP:0012062)
Spink5, Vdr, Ctnnb1, Ctsl, Hephl1, Gtf2ird1, Foxn1 (Sparse Vibrissae MP:0001283)
Reep1, Ankfy1, Dnajc11, Gbe1, Pmp22, Hspd1, Mdga2, Tardbp (Spasticity MP:0012051)
Apc, Zic3, Ldb1, Gdf3, Axin1, Epha2, T (Split Notochord MP:0004713)
Clps, Sar1b, Slc10a2, Eif2ak3, Tnf, Cyp7a1, Cyp8b1, Nkx2-3 (Steatorrhea MP:0002791)
Ca2, Shh, Smad4, A4gnt, Atp2a2, Thbs1, Ca9, Nfkb2 (Stomach Epithelial Hyperplasia MP:0005493)
Npat, Setd5, Tcf7l2, Sh3pxd2a, H13, Anks6, Rpgrip1l, Pdzk1 (Symmetric Azygos Veins MP:0013977)
Bptf, Acvr1, Ecsit, Prkci, Rac1, Bmpr1a (Thick Embryonic Epiblast MP:0011190)
Arsb, Efna1, Tgfb2, Galnt1, Flna, Tnf, Hbegf (Thick Mitral Valve MP:0010620)
Pkd1, Aldh1a2, Fn1, Tsc2, Hsd17b7, Ctcf, Ptk2 (Thick Myocardium MP:0010656)
Col1a1, Naa10, Ank, Ppt1, Lrp4, Tmem53, Sgsh (Thick Neurocranium MP:0030278)
Col1a1, Dab1, Npr3, Ighmbp2, Pycr2, Alkal2, Ctcf (Thin Body MP:0013138)
C8ORF44-SGK3, Gsdma, Ppp1r13l, Bcat2, Acp2, Tgm3 (Thin Hair Shaft MP:0009351)
Col1a1, Twsg1, Ctsk, Lrp6, Tnfsf11, Tent5a, Foxn3, Fgfrl1 (Thin Neurocranium MP:0030279)
Nell1, Gja1, Alpl, Lrp5, Tnfrsf11b, Fgfr3, Mn1 (Thin Parietal Bone MP:0030281)
Col1a1, Irs1, Crh, Dll3, Relb, T (Thin Tail MP:0000589)
Socs1, Cdk6, Fas, Dnajc11, Gnas, Hr (Thymus Cortex Atrophy MP:0013585)
Eya1, Thra, Chrd, Ece1, Fbln1, Chtop (Thyroid Gland Hypoplasia MP:0003499)
Crkl, Ednra, Hhat, Dyrk2, Hand2, Gata3, MORC2, Psph (Tongue Hypoplasia MP:0009904)
Traf4, Fstl1, Notum, Gli2, Cacna1h, Hoxa5 (Trachea Stenosis MP:0010883)
